Organism: Mus musculus
Source: Enrichr library Allen Brain Atlas 10x scRNA 2021
Set type: marker genes of a cell type
Resource: https://portal.brain-map.org/

Up-regulated or higher (212):
2610035D17Rik 9530059O14Rik Aatk Abhd17b Abl1 Abtb2 Acsl3 Ado Ago3 Akap10 Amd1 Ankrd28 Ankrd44 Aph1a Arf4 Arhgap23 Arhgap35 Arhgap5 Arhgef10l Arhgef28 Arpc1a Atat1 Atp6v0a2 Bace1 Baz2b
Bcan Bcar1 Bin1 Cadm4 Capn5 Ccnjl Ccser2 Cd81 Cdc26 Cdk18 Cdk19 Cdk4 Cdyl Cemip2 Cerk Chadl Chn2 Ciao2a Cilk1 Cpox Creb3l2 Csad Ctnnal1 Ctsl Dbndd2
Deaf1 Dicer1 Dnm2 Dusp15 E130308A19Rik Efcab14 Elavl3 Eml1 Epb41l2 Ephb1 Epn2 Etv6 Fam13c Fbxo32 Fbxo8 Fmnl2 Fnta Frmd4a Fryl Ftl1 Fyn Gatm Gipc1 Gkap1 Gm13052
Gm20687 Gm2a Gm35188 Gng12 Gng5 Golga7 Gpcpd1 Hipk2 Hmgn2 Idh1 Ifi27 Igsf11 Ilk Ints6 Ints9 Irs1 Jam3 Jmy Josd2 Kazn Kcnj12 Kdm6b Klhl5 Kndc1 Lamp1
Lcorl Lrch3 Malat1 Map4k4 Map7 Marchf8 Marcks Mical3 Mitf Mob3b Mpzl1 Mms19 Myo6 Nckap5 Neo1 Nfasc Nhsl2 Nras Nudcd2 Otud7b P4hb Pacs2 Panx1 Parvb Pcyt2
Pdcd4 Pdgfa Peli1 Phlpp1 Pik3r3 Pim3 Plekha1 Pnrc2 Polr3e Ppfibp1 Ppp1r16b Ppp2r2a Ppp2r3a Mbp Psat1 Ptma Ptpn11 Ptpre Ptprj Pus7 Qki Rab33a Ralgds Rapgef1 Rictor
Rnd2 Rras2 S100b Samd4b Secisbp2l Sema4a Sema4d Sema5a Sema6a Septin4 Serp1 Sh3d19 Sh3gl3 Sh3glb1 Shisal1 Sirt2 Slc12a2 Slc1a1 Slc22a23 Slc25a36 Slc44a1 Slc6a8 Smad7 Smox Smurf1
Snapin Snx18 Snx30 Sox2 Sox4 Sox8 Spata6l Specc1 Ss18l2 Stam Stmp1 Strn Taf11 Taldo1 Tbc1d32 Tm7sf3 Tmcc2 Tmcc3 Tmem108 Tnfrsf21 Tnr Tns3 Tor1aip2 Tpd52 Tpp1
Tsc22d4 Tspan2 Tubb4a Ubl3 Ust Uvrag Vps37b Yipf1 Zfp516 Zfp638 Zfp740 Znrf1

Down-regulated or lower (784):
D8Ertd738e Aldoa Fgf12 Cntn3 Slc24a5 Sumf1 Bod1l Cox5a Rpl18a Map4 Rps19 Tsn Ube3a Micu3 Bbip1 Sptbn1 Cdc123 Syne1 Tardbp Smg6 Cyfip2 Dgkb Rnf11 Tspyl1 Pdxp
Psmd14 Atp1a3 Cdip1 Sdha Naca Arl3 Arglu1 Tmem178b Atp6v1c1 Eif4h Snhg11 Pfdn2 Scn8a Tmem181a Slc16a2 Mapk8ip3 Rapgef5 Ppm1a A230057D06Rik Hspa8 Nop10 Lingo2 Cnot6 Ntm Robo2
Slc25a4 Htt Gt(ROSA)26Sor Bex3 Rnf157 Rpl39 Rpl5 Mecp2 Chd3 Rbfox1 Cplx2 Prkcb Rnf187 Aftph Cox7a2 Nckap1 Mrpl30 Ube2e2 Rps18-ps5 Ppm1e Borcs7 Braf Heph Lrba Pgam1
Mtch1 Gm10073 Scamp5 Rab14 Nalf1 Psmb1 Rps25 Kif1a Nudt3 Flywch1 Ttc3 Rps3a1 Arfgef1 Map1lc3a Ptpa Rpl27a Hnrnpa1 Tenm2 Snca Cfap46 Spin1 Vdac1 Pi4ka Atp5if1 Myl12b
Eif1ax Atp6ap1 Arih1 Smc3 Maged1 Cab39 Btaf1 Lamtor3 Rpl31 Dlg2 Cox5b Mphosph8 Tcf20 Ap2m1 Rpl23 Ncoa2 1500011B03Rik Iscu Bri3 Itm2c Desi2 Mapre3 Rps4x Camsap1 Calm2 Olfm1
Bsg Slc35f1 Npepps Dlat Fam171b Chn1 Gabbr1 Gabarapl1 Lamtor2 Ntan1 Meg3 Ubqln1 Gmcl1 Oxct1 Ppp2r5c Nlrc4 B3galt1 Pitpna Gpm6a Srrm2 Cox6b1 Arpc5l Tgoln1 Apc Efr3a
Rps10 Drap1 Celf4 Mllt3 Vmp1 2900097C17RIK Rpl13a Psip1 Rps16 Rab2a Strbp Ndufa6 Uqcr11 R3hdm2 Eml6 Zmynd11 Ctnna2 Pum2 Nrxn2 Adgrl1 Actr1b Snrk Tnrc6b Chm Rnf208
Mrpl42 Rab6b Ndrg4 Nenf Atp6v0a1 Wbp2 Calr Polb Tmod2 Npdc1 Snu13 Gnas Prkar1a Fbxl17 Cisd1 Scfd1 Ociad1 Dnm1l Rplp0 Rims2 Ube3c Gls Nedd8 Zbtb7a Entrep2
Actr3 Akap11 Adam22 Rabgap1l Kmt2a Stub1 Zc3h15 Mtcl1 Tbc1d2b Dynlrb1 Nucleolin Kmt2e Atp8a1 Bcas2 Rpl21 Sumo1 Nptn Epm2aip1 Atp5me Tspyl4 Gdi1 Sobp Ggnbp2 Mobp Cox7c
Ggps1 Ddx24 Ssh2 Ank2 Bmerb1 Rps20 Nav3 Sltm Hspa4 Eif4g3 Cend1 Aplp2 Ubr3 Slc22a17 Arf5 Pam Zmat2 Chmp3 Wdr7 Ndufa5 Rpl22 Slc23a2 Atp6v1d B4galt6 Pbx1
Bptf Zfr Sh3bgrl3 Eif5a Dcaf7 Synj1 Ash1l Ptges3 Clcn3 Atp9a Thoc7 Ttc14 Klhdc10 Morf4l2 Srpk2 Arpp21 Akt3 Stag1 Slc25a3 Taf1c Gria4 Rps24 Chp1 Abhd12 Gm14820
Atp2c1 Pebp1 Cltc Tcaf1 Prkce Tusc3 Cbx5 Cpe Hspe1 H2az1 Clasp2 Atp5pd Appl1 Atp5f1c Ap2a2 Dnajb6 R3hdm1 Myl6 Dnajb14 Rps15 Gphn Nrxn3 Rpl7 Atp6v1e1 Rab3a
Rpl10a Ralbp1 Rpsa Eif3a Bicd1 Swi5 Uqcrfs1 Dclk1 Oga Psma1 Hp1bp3 Rpl19 Guk1 Rpl8 Elob Sbno1 Astn2 Osbpl8 Psma7 Marchf6 GM26848 Hnrnpu Pfdn1 Xrn1 Ap1s1
Ywhah Zcchc17 Pkig Mrpl51 Pclo Mrps26 Actr2 Ncald Tnrc6c Eloc Pcnp Trappc6b Usp15 Abhd18 Nrsn1 Gm10036 Esyt2 Atp1b1 Impact Cadm3 Rora Dzip3 Fam32a Tsc22d1 Skp1
Nrxn1 Igf2bp3 Elof1 Rps11 Npm1 Aff4 Abi2 Ndufb10 Rpl11 Rpl28 Zranb2 Vps41 Tsc1 Wbp4 Anp32a Rpl18 Srsf1 Cox7a2l Rasal2 Myo5a Snap91 Hivep2 Sptan1 Larp4b AI314180
Lrrtm4 Scamp1 Gm9493 Purg Macrod2 Gpatch8 Ssb Tango2 Hint1 Syngr1 mt-Nd1 Atf2 Nfix Atp5mc1 Ppp3cb Mprip Nbeal1 Tomm20 Chd2 Smdt1 Ppig Ywhaz Rnps1 Nap1l1 Ppp6r2
Kcnip4 Serbp1 Uqcrq Rundc3b Timm9 Mycbp2 Atp5f1b Aktip Opa1 Map7d2 Rbx1 Mosmo Arhgef12 Pfdn5 Oip5os1 Dnajc5 Otud7a Calm3 Nedd4l Usp32 Kidins220 Cnrip1 Atp6v1f Pgk1 Atp5mf
Nsd2 Atxn10 Park7 Mzt1 Rtl8a Aak1 Ppp1r12a Ptpn4 Mef2a Micos10 Rock2 Hdgf Rpl36 Prkacb Epn1 Trim2 Ccdc88a Araf Arf1 Vps13a Ddx42 Brd10 St13 Setd5 Kifap3
Gnaq Ndufa2 Ube2e1 Huwe1 Atrx Rpl37a Sgip1 Scoc Smarca2 Rpl17 Tnpo3 Zbtb38 Tmx4 Rpl35a Smim10l1 Cntnap2 Iqsec1 Akap8l Kcnq1ot1 Fry Polr2j Rpl3 Pnpla8 Sv2a Fkbp8
Rapgef6 Rpl36al Basp1 Mrpl27 Ahi1 Tmem222 Grm7 Erp29 Kras 1700030F04Rik Mif Dmd Stxbp1 Lrrc7 Dnaja1 Emsy Matr3 Rab6a Usp50 Golgb1 Cdc42bpa Etnk1 Zfyve9 Azi2 Ppm1b
Kansl1 Atp6v0e2 Mrpl41 Rpl35rt Atp6v1b2 Bltp1 Atp5mc3 Ylpm1 Nsf Atp2b1 Eif5b Fth1 Rps26 Helz Atcay Nudcd3 Bbln Celf2 Asap1 Tusc2 Setbp1 Rtf1 Ptms Itm2b Cacnb4
Golm2 Dtx3 Mapk1 Tspan5 Nrg1 Rbm27 Clta Acadl Tceal9 Trappc9 Mllt11 Gria2 Uqcr10 Stox2 Edf1 Kpna1 Fam219a Zfp148 Uqcc2 Cetn3 Eif3h Gng3 Rex1bd Gclm Rnf227
Pak3 Ap4s1 Cstf3 Klc1 Selenom Gm4131 Bclaf1 Lncpint Ncoa1 Pdpk1 Hectd4 Amph Ncdn Pura Bloc1s2 Plekha5 Ywhag Sub1 Ilrun Nrcam Rps18 Polr2m Zscan26 Rpl4 Dnaja2
Hnrnpa3 Rps3 Fktn Chchd4 Sbf2 Rpl27-ps3 Snap25 Ddah1 Ypel3 Nucks1 Enah Smarcc2 Tecpr2 Itfg1 Prkar1b Eef1g Atp5f1d Hsph1 Ccdc124 Ndrg3 Ctxn1 Prrc2b Celf1 Gabrb1 Ppp2r2c
Slf2 Ppp1r2 Adgrl3 Rprd1a Atp5pf Srgap3 Ogdh Jak1 Ap2b1 Dennd1a Ogt Set Ccser1 Pja2 Kalrn Oxr1 Mapk8 Mib1 Cacna2d1 Rpl24 Faf1 Agtpbp1 Cox14 Otub1 Hdgfl3
Bmpr2 Rnf14 Purb G3bp2 Sqstm1 Dync1li2 Fbxo9 Rundc3a Fgf14 Oaz2 Rpl37 Spag9 Usp34 Gtf2h5 Cs Snx27 Clstn1 Coxfa4 Cycs Rpl34 Smg1 Ttc19 Vti1b Rufy3 Cox6c
Taok1 Ankrd12 Chd9 mt-Nd5 Nap1l5 Ap3s1 Ndufb9 Map2k4 Ddx5 Nedd4 Trim44 Rpl30 Srp9 Lnpep Rad23b Csnk1e Pin1 Vamp2 Tmsb4x Pten Bex2 Arpc2 Pomp Atp5f1a Nbea
Camta1 Rabep1 Usp37 Jund Ppp1r9a Fus Fmn2 Pcmt1 Rps12-ps3 Atp6v1a Atp2a2 Rps7 Snf8 Mef2d Orc5 Nr2c2 Ube2w Tspan7 Rwdd1 Tle5 Dst Usp9x Taok3 Dscaml1 Ppia
Cplane1 Tuba1b Spaca7b Hsp90aa1 Slc25a23 Pkm Higd2a Rpl22l1 Eif4a2 Myo9a Pcsk1n Rab7 Dusp3 mt-Nd4l Sh3gl2 Vamp4 Ghitm Ncor1 Rab12 Dock3 Herc1 Cox6a1 Astn1 Ptprd GM47283
Cox7b Sec62 Zdhhc20 Eid1 Mtpn Csmd3 Cltb Ndufb5 Rp9 Cds2 Syt1 Camk2n1 Med12l Gdi2 Rprd2 U2surp Pja1 Arl8b Ndufv3 Ctnnd2 Adgrb3 Atp5mg Myef2 Dnajc8 Tomm70a
Cpeb3 Evl Capza2 Mtln Vps13b Kcnd2 Acot13 Rps17 Ncoa7 Arl6ip1 Casc3 Ralgapa1 Timm8b Cttnbp2 Herc2 Vsnl1 Timm13 Rps6 Rps5 Cadps Arf3 Ttc7b Mpped1 Nrg3 Mbd5
Zwint 1700025G04Rik Ndufc1 Farp1 Hacd3 Pea15a Coa3 Ctla4

Gene list: Mouse 363 Oligo
